EPHB3 (EPH receptor B3)
Homo sapiens, KEA3, mentha library

Content: binding partners from mentha

Interacting proteins (14):
EFNB3, ADGRG5, CRK, NFRKB, HSF2BP, PKM, EFNB2, RYK, AFDN, LNX1, GBE1, HPCAL1, FYN, RASA1
